# UGCAGCC

Organism: Homo sapiens
Source: miEAA, miRBase Seed family mature

microRNAs (1):
hsa-miR-7156-3p
